# stress resistance: increased ((S)-lactic acid)

Organism: Saccharomyces cerevisiae S288C
Source: Saccharomyces Genome Database phenotype annotations

Genes whose perturbation gives this phenotype (1):
- ECM22 (Ecm22p): overexpression, classical genetics, overexpression results in enhanced tolerance to lactic acid stress; after a long lag phase the stain PMID:36380459

Parent terms: is a stress resistance: increased
